# MP:0008498 decreased IgG3 level

Organism: Mus musculus
Source: Enrichr library MGI Mammalian Phenotype 2017
Set type: genes associated with a phenotype

Genes (64):
- Ikzf1 (IKAROS family zinc finger 1)
- Ptgs2 (prostaglandin-endoperoxide synthase 2)
- Msh2 (mutS homolog 2)
- Vav2 (vav guanine nucleotide exchange factor 2)
- Cd79a (CD79A antigen (immunoglobulin-associated alpha))
- Lig4 (ligase IV, DNA, ATP-dependent)
- Bach2 (BTB and CNC homology, basic leucine zipper transcription factor 2)
- Rif1 (replication timing regulatory factor 1)
- Nfkb1 (nuclear factor of kappa light polypeptide gene enhancer in B cells 1, p105)
- Igh-J (immunoglobulin heavy chain, joining region)
- Nedd4 (neural precursor cell expressed, developmentally down-regulated 4)
- Mark2 (MAP/microtubule affinity regulating kinase 2)
- Tnfrsf9 (tumor necrosis factor receptor superfamily, member 9)
- Fcer1g (Fc receptor, IgE, high affinity I, gamma polypeptide)
- Tirap (toll-interleukin 1 receptor (TIR) domain-containing adaptor protein)
- Vav1 (vav guanine nucleotide exchange factor 1)
- Il5ra (interleukin 5 receptor, alpha)
- Map4k3 (mitogen-activated protein kinase kinase kinase kinase 3)
- Fli1 (Fli1 proto-oncogene, ETS transcription factor)
- Pik3cd (phosphatidylinositol-4,5-bisphosphate 3-kinase catalytic subunit delta)
- Ccr6 (C-C motif chemokine receptor 6)
- Nfkb2 (nuclear factor of kappa light polypeptide gene enhancer in B cells 2, p49/p100)
- Ifng (interferon gamma)
- Tnf (tumor necrosis factor)
- Myd88 (myeloid differentiation primary response gene 88)
- Bst1 (bone marrow stromal cell antigen 1)
- Rel (Rel proto-oncogene, NFKB subunit)
- Hoxc4 (homeobox C4)
- Igll1 (immunoglobulin lambda-like polypeptide 1)
- Cd83 (CD83 antigen)
- Cd40lg (CD40 ligand)
- Rnf168 (ring finger protein 168)
- Sh3bp2 (SH3-domain binding protein 2)
- Blnk (B cell linker)
- Dll1 (delta like canonical Notch ligand 1)
- Pou2af1 (POU domain, class 2, associating factor 1)
- Rnf8 (ring finger protein 8)
- Cd40 (CD40 antigen)
- Cd22 (CD22 antigen)
- Ung (uracil DNA glycosylase)
- Prkcb (protein kinase C, beta)
- Cyld (CYLD lysine 63 deubiquitinase)
- Tnfrsf13c (tumor necrosis factor receptor superfamily, member 13c)
- Ighm (immunoglobulin heavy constant mu)
- Igha (immunoglobulin heavy constant alpha)
- Ly86 (lymphocyte antigen 86)
- Nfatc1 (nuclear factor of activated T cells, cytoplasmic, calcineurin dependent 1)
- Il21r (interleukin 21 receptor)
- Ikzf3 (IKAROS family zinc finger 3)
- Aicda (activation-induced cytidine deaminase)
- Sppl2a (signal peptide peptidase like 2A)
- Il2rg (interleukin 2 receptor, gamma chain)
- Ccr7 (C-C motif chemokine receptor 7)
- Btk (Bruton agammaglobulinemia tyrosine kinase)
- Stat6 (signal transducer and activator of transcription 6)
- Lta (lymphotoxin A)
- Pitx3 (paired-like homeodomain transcription factor 3)
- Cr2 (complement receptor 2)
- Ifngr1 (interferon gamma receptor 1)
- Hrh1 (histamine receptor H1)
- Igh-8 (immunoglobulin heavy chain 8 (heavy chain of IgG3))
- Dapp1 (dual adaptor for phosphotyrosine and 3-phosphoinositides 1)
- Mybl1 (Myb proto-oncogene like 1)
- Cd19 (CD19 antigen)
